# Cpeb4

Organism: Mus musculus
Source: miEAA, NPInter mature

microRNAs (14):
mmu-miR-148a-3p, mmu-miR-721, mmu-miR-152-3p, mmu-miR-6389, mmu-miR-130b-3p, mmu-miR-148b-3p, mmu-miR-130a-3p, mmu-miR-421-3p, mmu-miR-301b-3p, mmu-miR-301a-3p, mmu-miR-130c, mmu-miR-6341, mmu-miR-19a-3p, mmu-miR-19b-3p
